# voltage-gated monoatomic ion channel activity (GO:0005244)

Organism: Mus musculus
Source: miEAA, GO Annotations indirect mature

microRNAs (23):
mmu-miR-129-1-3p, mmu-miR-129-2-3p, mmu-miR-129-5p, mmu-miR-150-5p, mmu-miR-1896, mmu-miR-190a-5p, mmu-miR-1971, mmu-miR-1981-5p, mmu-miR-1a-3p, mmu-miR-206-3p, mmu-miR-24-3p, mmu-miR-3064-5p, mmu-miR-3083-5p, mmu-miR-3085-3p, mmu-miR-3094-5p, mmu-miR-3110-5p, mmu-miR-340-5p, mmu-miR-3473b, mmu-miR-34b-5p, mmu-miR-488-3p, mmu-miR-5125, mmu-miR-5127, mmu-miR-541-5p
